Relations of Homo sapiens GNB3 in curated interaction databases, through Pathway Commons

GNB3 interacts with ANLN (BioGRID) [PMID 31586073]; BCAR1 (BioGRID) [PMID 33001583]; CD47 (BioGRID) [PMID 21125662]; CDC5L (IntAct/BioGRID) [PMID 20467437]; CHMP4B (BioGRID) [PMID 31586073]; CIDEB (IntAct/BioGRID) [PMID 32296183]; CUL4A (BioGRID) [PMID 25982117, 27462452]; CXCL6 (BioGRID) [PMID 33961781]; CXCR5 (IntAct/BioGRID) [PMID 23773523]; DDB1 (BioGRID) [PMID 27462452]; ECT2 (BioGRID) [PMID 31586073]; ERBB2 (IntAct) [PMID 24189400]; ESR2 (IntAct) [PMID 21182203]; ESRRB (BioGRID) [PMID 24189400]; EZH2 (BioGRID) [PMID 36517590]; GNA12 (BioGRID) [PMID 22940628]; GNAI2 (IntAct/BioGRID) [PMID 26186194, 28514442, 33961781]; GNAI3 (BioGRID) [PMID 22940628]; GNAQ (BioGRID) [PMID 22940628]; GNB1 (BioGRID/HPRD) [PMID 12486123, 33961781]; GNB2 (HPRD) [PMID 12486123]; GNB4 (HPRD) [PMID 12486123]; GNG10 (BioGRID/HPRD) [PMID 12486123, 19168127, 22940628, 33961781]; GNG11 (BioGRID/HPRD) [PMID 12486123, 19168127]; GNG12 (BioGRID/HPRD) [PMID 12486123, 19168127, 22940628].
GNB3 interacts with GNG13 (BioGRID/HPRD) [PMID 12454992, 12486123, 19168127]; GNG2 (BioGRID/HPRD) [PMID 9789084, 10339615, 12486123, 16301321, 19168127, 19376773 and 3 more]; GNG3 (BioGRID/HPRD) [PMID 7822269, 8636150, 12486123, 19168127]; GNG4 (BioGRID/HPRD) [PMID 8636150, 12486123, 19168127]; GNG5 (BioGRID/HPRD) [PMID 8636150, 12486123, 19168127, 22940628, 33961781]; GNG7 (BioGRID) [PMID 8636150, 19168127]; GNG8 (BioGRID/HPRD) [PMID 12486123, 22940628]; GNGT1 (DIP/BioGRID/HPRD) [PMID 8636150, 12486123, 33961781]; GNGT2 (BioGRID/HPRD) [PMID 12486123, 19168127]; GRK2 (BioGRID) [PMID 27462452]; HNRNPH1 (BioGRID) [PMID 26760575]; KIF14 (BioGRID) [PMID 31586073]; KIF20A (BioGRID) [PMID 31586073]; MTOR (BioGRID) [PMID 24462769]; NGB (BioGRID) [PMID 31405213]; NME2 (HPRD) [PMID 12486123]; PDCL (BioGRID) [PMID 19376773]; POLR2A (IntAct) [PMID 36841480]; RASD2 (BioGRID) [PMID 19255495]; RCAN2 (IntAct/BioGRID) [PMID 28514442]; RGS6 (BioGRID) [PMID 10339615]; SLC36A3 (IntAct/BioGRID) [PMID 28514442, 33961781]; TAF1 (BIND) [PMID 12808131]; TGFBR1 (BIND/HPRD) [PMID 15761153]; TRIM25 (IntAct) [PMID 22810585].
GNB3 interacts with TUBA1B (HPRD) [PMID 8636150, 12486123]; ZNF131 (IntAct/BioGRID) [PMID 28514442, 33961781]; ZNF511 (BioGRID) [PMID 33961781].
GNB3 is in a complex with GNAI1 (CORUM) [PMID 14734786, 25733868]; GNAS (CORUM) [PMID 14734786, 25733868]; GNG10 (CORUM) [PMID 25733868]; GNG11 (CORUM) [PMID 25733868]; GNG12 (CORUM) [PMID 25733868]; GNG13 (CORUM) [PMID 25733868]; GNG2 (CORUM) [PMID 25733868]; GNG3 (CORUM) [PMID 25733868]; GNG4 (CORUM) [PMID 25733868]; GNG5 (CORUM) [PMID 25733868]; GNG7 (CORUM) [PMID 25733868]; GNG8 (CORUM) [PMID 25733868]; GNGT1 (CORUM) [PMID 25733868].